Chrp_79, allen brain
Homo sapiens, Human Reference Atlas ASCT+B tables

Located in: basal forebrain
Organ: allen brain
References: Siletti, Kimberly et al. 2022. "Transcriptomic diversity of cell types across the adult human brain." bioRxiv. https://doi.org/10.1101/2022.10.12.511898; https://doi.org/10.1101/2022.10.12.511898

Gene markers (3):
- POU2AF1 (POU class 2 homeobox associating factor 1)
- ABCA4 (ATP binding cassette subfamily A member 4)
- TRPV4 (transient receptor potential cation channel subfamily V member 4)
